microRNA set: WP1242 Non homologous end joining
Species: Mus musculus
Database: miEAA, miRWalk Pathways mature

microRNAs (4):
mmu-miR-124-3p mmu-miR-136-5p mmu-miR-140-5p mmu-miR-324-3p
